Organism: Mus musculus
Source: miEAA, GO Annotations indirect mature

microRNAs (32):
mmu-let-7b-5p, mmu-miR-1187, mmu-miR-1195, mmu-miR-1198-5p, mmu-miR-1199-5p, mmu-miR-122-5p, mmu-miR-15a-5p, mmu-miR-26a-5p, mmu-miR-27a-3p, mmu-miR-297a-5p, mmu-miR-297b-5p, mmu-miR-297c-5p, mmu-miR-298-5p, mmu-miR-3089-5p, mmu-miR-324-3p, mmu-miR-329-3p, mmu-miR-335-3p, mmu-miR-362-3p, mmu-miR-466a-5p, mmu-miR-466d-5p, mmu-miR-466e-5p, mmu-miR-466f-3p, mmu-miR-466i-3p, mmu-miR-466i-5p, mmu-miR-466k,
mmu-miR-466l-5p, mmu-miR-466p-5p, mmu-miR-503-5p, mmu-miR-511-3p, mmu-miR-5135, mmu-miR-669d-5p, mmu-miR-709

microRNA set: atrioventricular valve development (GO:0003171)
